CEBPA (CCAAT enhancer binding protein alpha)
Homo sapiens, ChEA3 tissue library, liver

Content: genes co-expressed with the factor in samples of this tissue

Co-expressed genes (300):
CHST13 LRP3 FBXO17 FN3K QPRT GJB1 NIPSNAP1 SLC2A4RG HNF4A SLC25A10 C2orf72 SLC26A1 CERS4 AKAP1 GALT STARD10 SLC16A13 NR2F6 PPP6R2 RXRA ATF5 C8orf82 ZNF444 ANGPTL8 HNF1A
MYORG MPND MAP3K11 TOM1 KLC4 PEPD AKT2 SLC46A1 TTBK1 ABCG8 GPER1 APH1A IQSEC1 MYH14 TMPRSS6 SLC66A2 SFXN5 F7 PNKD ABCC6 TMEM150A RFNG SOWAHB OAF MOCS1
CRAT ZNF784 GPRC5C SLC25A42 ZNF787 VTN TCEA3 CHDH PKLR PCYT2 PDXP SLC38A10 SPHK2 AGMAT SLC39A5 REEP6 ALDH4A1 CDHR5 ANXA9 KIAA2013 PROC RP11-40A7.2 TST SERPINF2 C1orf115
TIPE1 SEMA4G RTKN CNNM3 NR1H3 INHBE EXOC3L4 SARDH ESPN CYP27A1 NGEF SEPHS2 SMO ANPEP F2 APOE AGPAT3 HPN TMUB1 CAMSAP3 SLC23A1 CTDSP1 GLYCTK PAQR9 TOLLIP
COQ8A CCDC106 PAOX LRP5 AGFG2 AMT DUS1L SDC2 NHSL1 SLC22A7 RUSF1 ESRRA SELENOO SLC45A3 COL18A1 FGFR4 LRRC3 ISOC2 SLC43A1 SLCO2B1 SERPINF1 RNF208 IRF2BP1 SLC38A3 HJV
URAHP KLF15 BOK EPN1 CPTP SLC6A1 KHK CES3 SLC13A2 PRODH2 SLC29A1 AKR1A1 HCN3 NTN1 OGFR ZDHHC14 TBC1D24 GSDMD GRINA FGFRL1 ATP2B2 GALK1 ELFN1 TMEM176A TMEM63B
ZNF768 BDH1 FBXW4 PCK2 CTSZ HYAL1 ILRUN C2 GPD1 ORMDL3 SLC5A9 CLUH ZNF512B SERPINA5 HSD17B14 RETSAT GLMP CES2 PNMA6A PLXNB1 TSPAN9 CYP2D6 SREBF1 SERPIND1 NAGLU
RORC SLC7A9 GALM MGAT4B PATZ1 OXER1 CRY2 PEBP1 TOMM40L SLC22A23 FOXA3 GUCD1 RNPEPL1 UCK1 SLC25A20 C19orf12 RBCK1 HMGCS2 MAB21L4 LHPP ACAD10 TFR2 LDHD ECHDC3 MIR1915HG
SCRN2 LRRC75B CHCHD10 LIME1 SPATA25 OLFM2 RGS12 MOGAT3 FOXRED1 CGREF1 CAMK1 USF2 CNDP2 AMDHD2 ABHD14B ONECUT1 BRI3 FGF21 MVK ACBD4 STBD1 GGCX DPEP1 NIT1 NUPR1
AGXT LIMS2 GLTPD2 SCAP ITIH1 PEX6 MVB12B AGT NPC1L1 F10 PIPOX ABCD1 SERPINA6 TTC31 ACAA1 MTARC1 OPLAH HAAO RING1 POLRMT EBP FCGRT GPAM FADS6 SCARB1
PTMS ACOT2 FAM222A ARHGEF10L FTCD TRIM26 NEU4 SLC19A1 ZBTB42 PEX14 ACOX2 SCLY FOXP4 SOX13 MGRN1 EEFSEC TMPRSS9 CBS RETREG2 GPR50 DHCR24 ACADS OSGIN1 KRT17P8 STIMATE
IVD ABHD8 TMEM37 NAGS HS1BP3 AHSG ACSF2 FOXA2 PARP10 VAV2 EPHX1 SLC47A1 ZFPM1 CRYL1 CLPTM1 HDHD3 ST6GAL1 MCRIP2 IL6R SSTR3 TM7SF2 GRHPR ECI1 TTC38 MTSS2
